Organism: Xenopus tropicalis
Source: Gene Ontology annotations
Aspect: molecular function
Evidence codes: IEA electronic annotation; ISS sequence or structural similarity

Genes annotated directly (1):
- rtcb: enables, IEA; ISS

GO term: RNA ligase (GTP) activity
Catalysis of the joining of an RNA with 3'-phosphate or 2',3'-cyclic-phosphate ends to an RNA with 5'-hydroxy ends according to either (i) a 3'-end 3'-phospho-ribonucleotide-RNA + a 5'-end dephospho-ribonucleoside-RNA + GTP = a ribonucleotidyl-ribonucleotide-RNA + diphosphate + GMP; or (ii) a 3'-end 2',3'-cyclophospho-ribonucleotide-RNA + a 5'-end dephospho-ribonucleoside-RNA + GTP + H2O = a ribonucleotidyl-ribonucleotide-RNA + diphosphate + GMP + H+.
Identifier: GO:0170057
Synonyms: 3'-phosphate/5'-hydroxy nucleic acid ligase activity
Parent terms: is a RNA ligase activity
